GO0000289 nuclear transcribed mrna poly a tail shortening
Homo sapiens, miEAA, miRWalk GO mature

microRNAs (84):
- hsa-let-7a-5p
- hsa-let-7b-5p
- hsa-let-7c-5p
- hsa-let-7e-5p
- hsa-let-7f-5p
- hsa-miR-1-3p
- hsa-miR-106b-5p
- hsa-miR-10a-5p
- hsa-miR-10b-5p
- hsa-miR-124-3p
- hsa-miR-125b-5p
- hsa-miR-1260b
- hsa-miR-128-3p
- hsa-miR-1295a
- hsa-miR-1296-5p
- hsa-miR-130b-3p
- hsa-miR-141-3p
- hsa-miR-145-5p
- hsa-miR-148a-3p
- hsa-miR-149-5p
- hsa-miR-155-5p
- hsa-miR-15a-3p
- hsa-miR-15b-5p
- hsa-miR-16-5p
- hsa-miR-17-5p
- hsa-miR-181a-5p
- hsa-miR-181b-5p
- hsa-miR-181d-5p
- hsa-miR-182-5p
- hsa-miR-183-5p
- hsa-miR-185-3p
- hsa-miR-186-5p
- hsa-miR-18a-3p
- hsa-miR-192-5p
- hsa-miR-193b-3p
- hsa-miR-196a-5p
- hsa-miR-19b-3p
- hsa-miR-20a-5p
- hsa-miR-21-5p
- hsa-miR-215-5p
- hsa-miR-221-3p
- hsa-miR-222-3p
- hsa-miR-23a-3p
- hsa-miR-23b-3p
- hsa-miR-23b-5p
- hsa-miR-25-3p
- hsa-miR-26b-5p
- hsa-miR-29a-3p
- hsa-miR-301b-3p
- hsa-miR-30a-5p
- hsa-miR-3157-5p
- hsa-miR-320a-3p
- hsa-miR-324-3p
- hsa-miR-331-3p
- hsa-miR-346
- hsa-miR-34a-5p
- hsa-miR-361-5p
- hsa-miR-373-3p
- hsa-miR-378a-5p
- hsa-miR-421
- hsa-miR-423-3p
- hsa-miR-423-5p
- hsa-miR-454-3p
- hsa-miR-455-3p
- hsa-miR-484
- hsa-miR-504-5p
- hsa-miR-505-5p
- hsa-miR-615-3p
- hsa-miR-652-3p
- hsa-miR-7-5p
- hsa-miR-744-5p
- hsa-miR-760
- hsa-miR-766-3p
- hsa-miR-769-3p
- hsa-miR-769-5p
- hsa-miR-877-3p
- hsa-miR-9-5p
- hsa-miR-92a-3p
- hsa-miR-93-3p
- hsa-miR-93-5p
- hsa-miR-935
- hsa-miR-96-5p
- hsa-miR-98-5p
- hsa-miR-99b-5p
